Disease: cataract 5 multiple types
Species: Homo sapiens
Database: GenCC gene-disease validity submissions
Identifier: MONDO:0007290

Genes (1):
- HSF4 (heat shock transcription factor 4): strong (autosomal dominant, Labcorp Genetics (formerly Invitae)) PMID:12089525 PMID:16595169; definitive (autosomal dominant, G2P) PMID:12089525 PMID:16876512; definitive (autosomal recessive, G2P) PMID:19014451 PMID:24045990; strong (autosomal dominant, PanelApp Australia) PMID:26490182 PMID:29243736; 1 more
